Organism: Candida albicans SC5314
Source: Gene Ontology annotations
Aspect: molecular function
Evidence codes: IEA electronic annotation

Genes annotated directly (1):
- FAA4: enables, IEA

GO term: palmitoyl-CoA ligase activity
Catalysis of the reaction: ATP + palmitic acid + CoA = AMP + diphosphate + palmitoyl-CoA.
Identifier: GO:0090433
Synonyms: palmitoyl-CoA synthetase activity
Parent terms: is a long-chain fatty acid-CoA ligase activity
